Gene set: telecanthus
Species: Homo sapiens
Database: Harmonizome dataset HPO Gene-Disease Associations
Description: Distance between the inner canthi more than two standard deviations above the mean (objective); or, apparently increased distance between the inner canthi. (Human Phenotype Ontology, HP_0000506)
Link: http://compbio.charite.de/hpoweb/showterm?id=HP:0000506
Set type: phenotype
Association: gene-phenotype associations by mapping disease genes to disease phenotypes
Measurement: association by data aggregation

Genes (83):
FBN1, C2CD3, MITF, COL3A1, CCNQ, DSE, UBE3B, KCTD1, PTCH1, FGFR1, MID1, ERF, AKT3, SULF1, CCND2, KRAS, HHAT, ETFB, PAX3, GJA1, PIK3R2, RAB40AL, SOX10, IFT122, CHST14,
MAFB, ZSWIM6, EFTUD2, RAPSN, MYH3, RAB23, ACTG1, RPS6KA3, EFNB1, FGF10, EDNRB, GP1BB, DOK7, ADAMTS18, FOXC1, SKI, IFT43, ANKRD11, ETFA, C12orf57, FGFR2, CRBN, COMT, WDR35, CHRNG,
SRCAP, ALX4, DOCK7, HRAS, STAC3, B4GALT7, B3GALT6, SNAI2, CNTN4, ANKH, LIG4, EDN3, UFD1, NOTCH2, DDHD2, GLI3, PITX2, HIRA, PIK3R1, SLCO5A1, TBX1, KIFBP, HDAC8, TFAP2A, FGFR3,
OFD1, ETFDH, NSUN2, ATRX, ACTB, ARVCF, FOXL2, CHL1
